Organism: Homo sapiens
Source: Harmonizome dataset DGIdb Drug Targets 2026
Set type: drug
Association: protein-drug associations by data aggregation and curation
Measurement: association by data aggregation

Genes (15):
ADD1, ADIPOQ, CYP11B2, CYP7B1, NR3C2, CCN2, NOS3, CYP1B1, CYP1A1, TNF, ABCB1, THRB, PPARG, CYP1A2, AR

Gene list: SPIRONOLACTONE
A steroid lactone that is 17alpha-pregn-4-ene-21,17-carbolactone substituted by an oxo group at position 3 and an alpha-acetylsulfanyl group at position 7. (Chemical Entities of Biological Interest Ontology, CHEBI_9241)
Link: https://dgidb.org/results?searchType=drug&searchTerms=SPIRONOLACTONE
